Gene list: MP_DECREASED_LIVER_IRON_LEVEL
Species: Mus musculus
Database: MSigDB 2026.2.Mm, Mammalian Phenotype Ontology
Description: reduction in the amount of iron present in the liver tissue
Exact source: MP:0008743

Members (10):
Fbxl5, Ndfip2, Tfrc, Tmprss6, Slc31a1, Slc40a1, Cybrd1, Slc11a2, Ftl1, Slc25a28
